GO term: lactate:proton symporter activity
Species: Sus scrofa
Database: Gene Ontology annotations
Description: Enables the transfer of a solute or solutes from one side of a membrane to the other according to the reaction: lactate (out) + H+ (out) = lactate (in) + H+ (in).
Identifier: GO:0015650
Synonyms: lactate:hydrogen porter activity; lactate:hydrogen symporter activity; lactate:proton porter activity
Parent terms: is a lactate transmembrane transporter activity; is a solute:proton symporter activity; is a secondary active monocarboxylate transmembrane transporter activity
Aspect: molecular function
Evidence codes: IBA biological aspect of ancestor; IEA electronic annotation

Genes annotated directly (2):
- SLC16A3 (solute carrier family 16 member 3): enables, IBA; IEA
- LOC100156854 (monocarboxylate transporter 1): enables, IBA
